# MP_ABNORMAL_CHEMICALLY_ELICITED_ANTINOCICEPTION

Organism: Mus musculus
Source: MSigDB 2026.2.Mm, Mammalian Phenotype Ontology

change in the analgesic effect of chemical substances

Members (29):
Abcc3 Arrb2 Bdkrb1 Cacna1b Calca Camk4 Chrm2 Chrna4 Chrnb2 Cnr1 Faah Gnaz Gpr139 Grin2a Il6 Kcna1 Mgll Ntsr1 Oprd1 Oprk1 Oprl1 Oprm1 Pdyn Penk Pm20d1
Ppp1r14c Prlhr Slc6a2 Tamalin

Exact source: MP:0001980
